microRNA set: renal sodium excretion (GO:0035812)
Species: Mus musculus
Database: miEAA, GO Annotations indirect mature

microRNAs (8):
- mmu-miR-124-3p
- mmu-miR-301b-3p
- mmu-miR-223-3p
- mmu-miR-135a-5p
- mmu-miR-181a-5p
- mmu-miR-15a-5p
- mmu-miR-362-5p
- mmu-miR-7b-5p
